Organism: Homo sapiens
Source: Enrichr library Rummagene signatures
Set type: gene sets mined from supplementary tables of open-access papers
Resource: https://rummagene.com/

Labelled up (63):
IRF2, REST, TBXT, FOXI1, TBP, ESR2, ELK1, SP1, CREB1, TP53, RUNX1, PBX1, HNF1B, RELA, FOXD1, FEV, ZNF354C, JUN, CEBPA, HOXA5, HLF, NR3C1, ZEB1, SPIB, FOXF2,
TEAD1, GABPA, ELF5, IRF1, ARID3A, HNF4A, PLAG1, NR2F1, SRY, USF1, FOXA1, NFYA, SPI1, SRF, SOX9, NFKB1, ELK4, MEF2A, NFATC2, NR4A2, NHLH1, CTCF, MAX, FOXO3, ESR1,
NFE2L2, HINFP, REL, NKX3-1, YY1, NFIL3, EBF1, STAT1, PPARG, E2F1, RREB1, HNF1A, INSM1

Gene set: PMC4551554-204 2015 1573 MOESM3 ESM.xlsx-HDACi Consensus TFBS UP-sheet 6-TF
Study: PMC4551554
